Organism: Xenopus laevis
Source: Gene Ontology annotations
Aspect: biological process
Evidence codes: IEA electronic annotation; ISS sequence or structural similarity

Genes annotated directly (5):
- pin1.L (peptidylprolyl cis/trans isomerase, NIMA-interacting 1 L homeolog): acts upstream of or within, IEA
- pin1.S (peptidylprolyl cis/trans isomerase, NIMA-interacting 1 S homeolog): acts upstream of or within, IEA
- rtn2.L (reticulon 2 L homeolog): acts upstream of or within, ISS
- rtn3.L (reticulon 3 L homeolog): acts upstream of or within, ISS
- rtn3.S (reticulon 3 S homeolog): acts upstream of or within, ISS

GO term: negative regulation of amyloid-beta formation
Any process that stops, prevents or reduces the frequency, rate or extent of amyloid-beta formation.
Identifier: GO:1902430
Synonyms: down regulation of beta-amyloid formation; down-regulation of beta-amyloid formation; downregulation of beta-amyloid formation; negative regulation of beta-amyloid formation
Parent terms: is a regulation of amyloid-beta formation; is a negative regulation of amyloid precursor protein catabolic process
Regulates: negatively regulates amyloid-beta formation
